S-adenosyl-L-methionine transmembrane transporter activity
Macaca mulatta, Gene Ontology annotations

Enables the transfer of S-adenosylmethionine from one side of a membrane to the other. S-adenosylmethionine is S-(5'-adenosyl)-L-methionine, an important intermediate in one-carbon metabolism.

Identifier: GO:0000095
Synonyms: S-adenosyl methionine permease activity; S-adenosyl methionine transporter activity; S-adenosylmethionine permease activity; S-adenosylmethionine transmembrane transporter activity; SAM transmembrane transporter activity
Parent terms: is a sulfur compound transmembrane transporter activity
Child terms with annotated genes: S-adenosyl-L-methionine:S-adenosyl-L-homocysteine antiporter activity (1)
Aspect: molecular function
Evidence codes: IBA biological aspect of ancestor; IEA electronic annotation

Genes annotated directly (1):
- SLC25A26 (solute carrier family 25 member 26): enables, IEA; IBA
